COPII-coated vesicle budding
Macaca mulatta, Gene Ontology annotations

The evagination of an endoplasmic reticulum membrane, resulting in formation of a COPII-coated vesicle.

Identifier: GO:0090114
Parent terms: is a vesicle budding from membrane; part of endoplasmic reticulum to Golgi vesicle-mediated transport
Child terms with annotated genes: COPII vesicle coat assembly (13); COPII-coated vesicle cargo loading (16)
Aspect: biological process
Evidence codes: IBA biological aspect of ancestor; IEA electronic annotation

Genes annotated directly (1):
- SEC13 (SEC13 homolog, nuclear pore and COPII coat complex component): involved in, IBA

Genes annotated directly: involved in, IEA (4):
SEC23B, VAPA, VAPB, SEC23A

Further genes annotated to more specific terms (23):
- A0A5F8AUC0
- CIDEB (cell death inducing DFFA like effector b)
- CUL3 (cullin 3)
- F7HKL3
- KLHL12 (kelch like family member 12)
- LRRK2 (leucine rich repeat kinase 2)
- MAPK15 (mitogen-activated protein kinase 15)
- MIA3 (MIA SH3 domain ER export factor 3)
- PEF1 (penta-EF-hand domain containing 1)
- PREB (prolactin regulatory element binding)
- RAB1A (RAB1A, member RAS oncogene family)
- SAR1A (secretion associated Ras related GTPase 1A)
- SAR1B (secretion associated Ras related GTPase 1B)
- SEC16A (SEC16 homolog A, endoplasmic reticulum export factor)
- SEC24A (SEC24 homolog A, COPII coat complex component)
- SEC24B (SEC24 homolog B, COPII coat complex component)
- SEC24C (SEC24 homolog C, COPII coat complex component)
- SEC24D (SEC24 homolog D, COPII coat complex component)
- SEC31A (SEC31 homolog A, COPII coat complex component)
- SEC31B (SEC31 homolog B, COPII coat complex component)
- SURF4 (surfeit 4)
- TBC1D20 (TBC1 domain family member 20)
- TFG (trafficking from ER to golgi regulator)
